GO term: interleukin-11 receptor binding
Species: Rattus norvegicus
Database: Gene Ontology annotations
Description: Binding to an interleukin-11 receptor.
Identifier: GO:0005142
Parent terms: is a cytokine receptor binding; is a growth factor receptor binding
Aspect: molecular function
Evidence codes: ISO sequence orthology

Genes annotated directly (1):
- Il11 (interleukin 11): enables, ISO
